Gene set: abnormal stomach epithelium morphology
Species: Mus musculus (genes given as human orthologs)
Database: Harmonizome dataset MPO Gene-Phenotype Associations
Description: any structural anomaly of the epithelial layer of the stomach (Mammalian Phenotype Ontology, MP_0000471)
Link: http://www.informatics.jax.org/searches/Phat.cgi?id=MP:0000471
Set type: phenotype
Association: gene-phenotype associations from phenotyping studies of knockout mice
Measurement: association by various assays depending on phenotype

Genes (33):
- RUNX3 (RUNX family transcription factor 3)
- FOXL1 (forkhead box L1)
- GDF11 (growth differentiation factor 11)
- SEC23B (SEC23 homolog B, COPII component)
- SLC4A2 (solute carrier family 4 member 2)
- HHIP (hedgehog interacting protein)
- ATP2A2 (ATPase sarcoplasmic/endoplasmic reticulum Ca2+ transporting 2)
- KITLG (KIT ligand)
- SLC9A1 (solute carrier family 9 member A1)
- HNF1A (HNF1 homeobox A)
- NFKB2 (nuclear factor kappa B subunit 2)
- SPDEF (SAM pointed domain containing ETS transcription factor)
- KRT4 (keratin 4)
- KEAP1 (kelch like ECH associated protein 1)
- AGR2 (anterior gradient 2, protein disulphide isomerase family member)
- OCLN (occludin)
- BHLHA15 (basic helix-loop-helix family member a15)
- TTC7A (tetratricopeptide repeat domain 7A)
- SLC9A2 (solute carrier family 9 member A2)
- GRHL3 (grainyhead like transcription factor 3)
- TP63 (tumor protein p63)
- SLC26A9 (solute carrier family 26 member 9)
- ERBB3 (erb-b2 receptor tyrosine kinase 3)
- SHARPIN (SHANK associated RH domain interactor)
- SMAD4 (SMAD family member 4)
- CA9 (carbonic anhydrase 9)
- A4GNT (alpha-1,4-N-acetylglucosaminyltransferase)
- SLC9A4 (solute carrier family 9 member A4)
- CA2 (carbonic anhydrase 2)
- THBS1 (thrombospondin 1)
- SHH (sonic hedgehog signaling molecule)
- KCNE2 (potassium voltage-gated channel subfamily E regulatory subunit 2)
- VSIG1 (V-set and immunoglobulin domain containing 1)
